Organism: Homo sapiens
Source: Harmonizome dataset GO Biological Process Annotations 2025
Set type: biological process
Association: gene-biological process associations from curated gene annotations
Measurement: association by literature curation

Genes (18):
ABL1, BLM, DNA2, ERCC3, HHEX, HMGB1, HMGB2, HMGB3, HNRNPA2B1, MTERF1, TDRD3, TOP1, TOP1MT, TOP2A, TOP2B, TOP3A, TOP3B, WRN

Gene list: DNA conformation change
A cellular process that results in a change in the spatial configuration of a DNA molecule. A conformation change can bend DNA, or alter the, twist, writhe, or linking number of a DNA molecule. (Gene Ontology, GO_0071103)
Link: http://amigo.geneontology.org/amigo/term/GO:0071103
